Organism: Rattus norvegicus
Source: Gene Ontology annotations
Aspect: biological process
Evidence codes: IEA electronic annotation; ISO sequence orthology; ISS sequence or structural similarity

Genes annotated directly (6):
- Gpnmb (glycoprotein nmb): involved in, IEA; ISO
- Tp53 (tumor protein p53): acts upstream of or within, ISO
- Hand2 (heart and neural crest derivatives expressed 2): involved in, IEA; ISO
- Thbs4 (thrombospondin 4): involved in, ISS; ISO
- Cst3 (cystatin C): involved in, ISO
- Ddr2 (discoidin domain receptor tyrosine kinase 2): involved in, IEA; ISO

Further genes annotated to more specific terms (89):
- Abi3bp (ABI family member 3 binding protein)
- Abr (ABR activator of RhoGEF and GTPase)
- Adam8 (ADAM metallopeptidase domain 8)
- Ager (advanced glycosylation end product-specific receptor)
- Agt (angiotensinogen)
- Ahsg (alpha-2-HS-glycoprotein)
- Arap1 (ArfGAP with RhoGAP domain, ankyrin repeat and PH domain 1)
- Bcr (BCR activator of RhoGEF and GTPase)
- Ca2 (carbonic anhydrase 2)
- Calca (calcitonin-related polypeptide alpha)
- Cartpt (CART prepropeptide)
- Cd24 (CD24 molecule)
- Cd38 (CD38 molecule)
- Ceacam1 (CEA cell adhesion molecule 1)
- Cldn18 (claudin 18)
- Csf1r (colony stimulating factor 1 receptor)
- Csk (C-terminal Src kinase)
- Cyp19a1 (cytochrome P450, family 19, subfamily a, polypeptide 1)
- Dcstamp (dendrocyte expressed seven transmembrane protein)
- Def8 (differentially expressed in FDCP 8 homolog)
- Dlk1 (delta like non-canonical Notch ligand 1)
- Dusp18 (dual specificity phosphatase 18)
- Egfr (epidermal growth factor receptor)
- Fcgr3a (Fc gamma receptor 3A)
- Fgfr3 (fibroblast growth factor receptor 3)
- Flt4 (Fms related receptor tyrosine kinase 4)
- Fshb (follicle stimulating hormone subunit beta)
- Fshr (follicle stimulating hormone receptor)
- Gata4 (GATA binding protein 4)
- Gja1 (gap junction protein, alpha 1)
- Gpr137b (G protein-coupled receptor 137B)
- Grem1 (gremlin 1, DAN family BMP antagonist)
- Hamp (hepcidin antimicrobial peptide)
- Hrg (histidine-rich glycoprotein)
- Hrgl1 (histidine-rich glycoprotein like 1)
- Iapp (islet amyloid polypeptide)
- Idua (alpha-L-iduronidase)
- Il18 (interleukin 18)
- Il20ra (interleukin 20 receptor subunit alpha)
- Il6 (interleukin 6)
- Inpp4b (inositol polyphosphate-4-phosphatase type II B)
- Inpp5d (inositol polyphosphate-5-phosphatase D)
- Itgb1 (integrin subunit beta 1)
- Itgb3 (integrin subunit beta 3)
- Kiss1 (KiSS-1 metastasis-suppressor)
- Kiss1r (KISS1 receptor)
- Klf6 (KLF transcription factor 6)
- Lep (leptin)
- Lepr (leptin receptor)
- LOC120098270 (transmembrane protein 64-like)
- Lrp1 (LDL receptor related protein 1)
- Lrp6 (LDL receptor related protein 6)
- Ltbp3 (latent transforming growth factor beta binding protein 3)
- Mc4r (melanocortin 4 receptor)
- Mdk (midkine)
- Mepe (matrix extracellular phosphoglycoprotein)
- Mir106a (microRNA 106a)
- Mir17 (microRNA 17)
- Mir27b (microRNA 27b)
- Nf1 (neurofibromin 1)
- Oscar (osteoclast associated Ig-like receptor)
- P2rx7 (purinergic receptor P2X 7)
- Pdk4 (pyruvate dehydrogenase kinase 4)
- Plekhm1 (pleckstrin homology and RUN domain containing M1)
- Pparg (peroxisome proliferator-activated receptor gamma)
- Ppp3ca (protein phosphatase 3 catalytic subunit alpha)
- Prkca (protein kinase C, alpha)
- Ptger4 (prostaglandin E receptor 4)
- Rock1 (Rho-associated coiled-coil containing protein kinase 1)
- Rock2 (Rho-associated coiled-coil containing protein kinase 2)
- Rufy4 (RUN and FYVE domain containing 4)
- S1pr1 (sphingosine-1-phosphate receptor 1)
- Sfrp1 (secreted frizzled-related protein 1)
- Siglec15 (sialic acid binding Ig-like lectin 15)
- Slc4a2 (solute carrier family 4 member 2)
- Spp1 (secreted phosphoprotein 1)
- Src (SRC proto-oncogene, non-receptor tyrosine kinase)
- Suco (SUN domain containing ossification factor)
- Syk (spleen associated tyrosine kinase)
- Syt7 (synaptotagmin 7)
- Tmbim1 (transmembrane BAX inhibitor motif containing 1)
- Tmem119 (transmembrane protein 119)
- Tmem64 (transmembrane protein 64)
- Tnfrsf11a (TNF receptor superfamily member 11A)
- Tnfrsf11b (TNF receptor superfamily member 11B)
- Tnfsf11 (TNF superfamily member 11)
- Ubash3b (ubiquitin associated and SH3 domain containing, B)
- Vegfa (vascular endothelial growth factor A)
- Ypel4 (yippee-like 4)

GO term: regulation of tissue remodeling
Any process that modulates the frequency, rate, or extent of tissue remodeling.
Identifier: GO:0034103
Synonyms: regulation of tissue remodelling
Parent terms: is a regulation of multicellular organismal process
Regulates: regulates tissue remodeling
Child terms with annotated genes: negative regulation of tissue remodeling (33); positive regulation of tissue remodeling (11); regulation of erythrocyte clearance (2); regulation of bone remodeling (67); regulation of blood vessel remodeling (13); regulation of connective tissue replacement (10)
